Disease: mandibuloacral dysplasia
Species: Homo sapiens
Database: Rat Genome Database disease ontology annotations
Description: A bone development disease that is characterized by underdevelopment of the lower jaw and the collarbone, bone loss at the ends of the fingers and toes, skin degeneration, and partial lipodystrophy, a condition marked by selective loss of body fat from various areas of the body.
Identifier: DOID:0081127
Synonyms: GARD:11893; MIM:PS248370; ORDO:2457
Parent terms: is a bone development disease
Child terms with annotated genes: mandibuloacral dysplasia type A lipodystrophy (2); mandibuloacral dysplasia type B lipodystrophy (1)
Evidence codes: IAGP association of genotype and phenotype

Genes annotated directly (1):
- LMNA (lamin A/C): IAGP from ClinVar; IAGP from ClinVar PMID:25741868

Further genes annotated to more specific terms (2):
- ZMPSTE24 (zinc metallopeptidase STE24)
- MMP9 (matrix metallopeptidase 9)
